# GOBP_VISUAL_LEARNING

Organism: Homo sapiens
Source: MSigDB 2026.2.Hs, GO biological process

visual learning

Members (24):
ABCA7 ABCC8 APP CHRD CHRNB2 CREB1 DEAF1 DRD1 DRD2 DRD3 FOXB1 GRIN1 KIT NDRG4 NETO1 NF1 NOG PIAS1 PLN RAG1 RGS14 SYNPO TAFA2 TUBA1A

Exact source: GO:0008542
